GO term: insulin-like growth factor binding protein complex
Species: Homo sapiens
Database: Gene Ontology annotations
Description: A complex of proteins which includes the insulin-like growth factor (IGF) and a number of IGF-binding proteins. The complex plays a role in growth and development.
Identifier: GO:0016942
Synonyms: IGF binding protein complex
Parent terms: is a growth factor complex; is a extracellular protein-containing complex
Child terms with annotated genes: insulin-like growth factor ternary complex (4); insulin-like growth factor binary complex (1)
Aspect: cellular component
Evidence codes: IC inferred by curator

Genes annotated directly (3):
- IGF1 (insulin like growth factor 1): part of, IC PMID:10766744
- IGFBP3 (insulin like growth factor binding protein 3): part of, IC PMID:10766744
- IGFBP5 (insulin like growth factor binding protein 5): part of, IC PMID:10766744

Further genes annotated to more specific terms (2):
- IGFALS (insulin like growth factor binding protein acid labile subunit)
- IGFBP6 (insulin like growth factor binding protein 6)
